GO term: glomerular parietal epithelial cell development
Species: Mus musculus
Database: Gene Ontology annotations
Description: The process whose specific outcome is the progression of a glomerular parietal epithelial cell over time, from its formation to the mature structure. Glomerular parietal epithelial cells are specialized epithelial cells that form tight junctions as a barrier to protein transport.
Identifier: GO:0072016
Synonyms: Bowman's capsule development
Parent terms: is a glomerular epithelial cell development; is a animal gross anatomical part developmental process; part of glomerular parietal epithelial cell differentiation
Aspect: biological process
Evidence codes: IEA electronic annotation

Genes annotated directly (1):
- Foxj1 (forkhead box J1): involved in, IEA
